Organism: Homo sapiens
Source: ChEA3 tissue library, innate immunity
Content: genes co-expressed with the factor in samples of this tissue

Co-expressed genes (300):
HOXB5, CYP26B1, CFI, TF, RFLNA, RARB, RBP1, NDNF, SFRP4, OPCML, DACT2, LRRC10B, CYP26A1, SYT10, NR2F1, PRIMA1, ZNF436, HS6ST1, MMP17, SULF1, GCSHP2, AKAP12, GABRQ, CACNG3, SLC16A9,
DHRS3, TMEM132B, ESPN, MINAR1, FAM167A, RP11-281O15.2, METRN, ECEL1, SLC44A5, ATOH8, RAI14, STXBP6, FAM181A, NELL2, GPC6, SOX21, HEG1, GFRA1, CDH11, PBX1, GPR39, DNM1P24, NELL1, HOXB3, GLI2,
FNDC5, KBTBD11, PRKD1, HOXB6, RP5-875O13.7, PDLIM3, NSG1, TAFA5, COL18A1, RP11-232A1.2, TRPC4, KIAA1958, PDE7B, RP11-346J10.2, ARHGAP29, PIPOX, SLC25A6P6, CP, RP11-268P4.2, RHOBTB3, CABP7, LIMCH1, SLC1A2, SOX3, LAPTM4B,
MSI2, AIF1L, PPP2R2C, DBX1, RP11-791G16.5, RP1-20N2.7, DIRAS2, LCA5, SFRP1, FBLN5, LRP1B, DKK3, SLIT2, CPLX3, HSPA12A, RP11-812D23.1, C2orf80, LIX1, SLC6A1, RP11-1J11.1, AGGF1P5, PIEZO2, ARK2C, IL17RD, ALPK2,
SEMA3E, PTPRU, FLNC, SLC18A3, NAV2, PLXNA2, MCC, GBX2, PLPPR1, ADAMTS9, LOXL1, PLOD2, DCLK1, RBM20, GRIK3, SPOCK1, PCDH18, COL2A1, OSMR, KCNK2, MXRA5, NHS, CHPF, B3GALT1, WWTR1,
HOXB9, VWA3A, RP11-155G14.5, CHRDL1, MKRN4P, ABCA8, PLSCR5, PCP4, THSD7B, SEMA3A, KCNIP1, ELFN1, FAM149A, FBLN2, TUNAR, SMOC2, PCDHA3, PDGFD, DOK6, MYCN, ITGB4, USP17L3, FBXL7, SPEG, CADM2,
LYPD1, LTBP3, CCDC85C, SYT7, KRTAP10-1, CLDN2, CNR1, TSPAN18, NKAIN4, TENM4, ACSS3, SPOCK3, WNK2, HEPN1, EPHB2, SESN3, SCD, LBX1, DAB2IP, AC008694.3, TMEM200A, HEPH, KRT18P3, ZNF395, NPY5R,
RBMS3, SORBS2, ERC1, NMU, FSHR, IL1RAPL1, LYPD6, CLSTN2, BRINP1, LOX, STON1, ADAMTS12, MCHR1, EGFR, SYT2, CFAP91, CSPG5, LRATD1, DCLK2, MEST, INHBB, ASCL1, SLC22A23, TGFB2, NINL,
ADCYAP1R1, CDC42EP4, FOXN4, PXDN, RP11-433P17.1, CELSR2, LRP2, ERBB4, CDH4, AADAT, TSPAN11, CHN1, COL4A6, KCTD3, LLNLF-187D8.1, ADGRL2, CTNNA3, ASTN1, ST6GALNAC3, RP11-136F16.2, DUSP8P1, ARMC3, VN1R20P, BRINP3, PSRC1,
UACA, PCDH8, STOX2, SHROOM3, PRRC2B, IGFBP5, CACNA2D2, FKBP10, MDFI, AC006466.5, CCDC110, ANK1, ENO1, PARD3, FMN2, KIFAP3, PHLDB2, RNF150, ARNT2, PREX2, SRGAP3, PODXL, THBS4, GULP1, SPRY1,
IGSF9B, WASF3, SEMA4G, SORBS1, SUCLA2P2, WNT2B, ARPP21, HOXC8, PRICKLE2, MFAP2, CXXC4, OLFM1, GPR176, KIRREL1, CFAP126, AASS, PAPPA, GPX8, SDK2, HS6ST2, NRCAM, HMCN1, AJUBA, SEMA3B, SH3BGRL2,
PPP2R2B, MYT1L, SPATA6, PLAT, PITX2, ESPNP, BMS1P10, SERPINH1, SEMA6D, ARSI, RPL23AP10, EFNB1, KRT8, FER1L4, ELOVL5, CPZ, DRP2, HILPDA, NID2, ANK2, CTXND1, ABHD17C, LAMA5, SPHKAP, KRT18

Transcription factor: HOXB8 (homeobox B8)
